Organism: Homo sapiens
Source: Enrichr library Rare Diseases AutoRIF ARCHS4 Predictions
Set type: genes associated with a disease
Resource: https://amp.pharm.mssm.edu/geneshot/

Genes (200):
XPO1 AHCTF1 ADIPOR2 USP24 SCAF8 KDM5C HDLBP SFPQ HSD17B4 TPR BAZ1B PDCD6IP SPAG5 DSG2 FUBP3 PSME4 UBE3C NUP98 BMP2K NSD2 KDM3B PHRF1 STRN SUPT6H LRP6
ERBIN KIF11 SERBP1 MYO1D EIF4G1 NUFIP2 TASOR2 TRIP12 CYFIP1 MED13 SPTBN1 CSE1L SLK CLTC ATAD2 TMPO PIK3C2A ICE1 SP1 G3BP1 PI4K2B RTTN SNX9 ECPAS STT3B
MTOR IPO5 SACS ETF1 XRCC5 SH3D19 SMG1 NONO WAPL GCN1 PPP6R3 ZC3H11A ASCC3 FNDC3B TJP1 TCF20 NAA50 CD2AP EIF3B RBM12 STAG1 QSER1 HUWE1 NUP58 PDS5A
DHX15 TOP2A MED13L UBR5 UGGT1 HNRNPU NOP9 ARFGEF2 PLK4 PTAR1 DOCK1 ABCE1 FANCI OSBP HECTD1 PANK3 CANX IGF2R ORC1 NEMP1 TRAPPC10 ATP13A3 LARP4 PTBP3 SRSF1
XPOT ZFP91 PRKDC CNOT1 BIRC6 PARP4 MLEC RCC2 IPO7 TICRR KIF5B FAM120A MACF1 BUB1B TNPO1 ASPM DDI2 DMXL1 MAPK6 TM9SF3 LRPPRC NUP153 CDK12 RNF169 TMEM131
HEATR1 LARP1 WNK1 PTPN11 RAD23B ANKRD17 EIF3A HERC2 SMC4 TOPBP1 LMNB1 USO1 BIVM-ERCC5 MCM4 UBR4 SPCS3 MDN1 DHX9 CTNND1 NSD1 HTT EPB41L2 NCAPG TNKS2 CTNNA1
EIF4B NCAPG2 SP3 ABL1 RANBP2 DENND4C ITPR2 USP7 PRR14L POLA1 NUP205 INCENP DDX42 HNRNPA2B1 LHFPL2 AFF4 PLCB3 ANAPC1 PRPF8 CKAP5 CEP350 ARL5B LRRC59 RIF1 NDC1
ACIN1 WDFY3 TMED5 SYNCRIP MED14 UBP1 BLTP2 RALGAPB RBM15 TJP2 KTN1 PICALM ZDHHC5 ARHGAP11A NUP155 GTF2I NCAPD3 NBN TRRAP DIDO1 CHD4 WWC2 ARHGEF11 CAPRIN1 MYO1E

Set: Muir-Torre syndrome
